lutropin-choriogonadotropic hormone receptor binding (GO:0031775)
Mus musculus, miEAA, GO Annotations indirect mature

microRNAs (13):
- mmu-miR-181d-5p
- mmu-miR-30e-5p
- mmu-miR-664-3p
- mmu-let-7b-5p
- mmu-miR-15a-5p
- mmu-miR-384-3p
- mmu-miR-19b-3p
- mmu-miR-181c-5p
- mmu-miR-301b-3p
- mmu-miR-181b-5p
- mmu-miR-149-5p
- mmu-miR-181a-5p
- mmu-miR-24-3p
